# autosomal dominant intellectual developmental disorder 34

Organism: Mus musculus
Source: Alliance of Genome Resources disease annotations
Evidence codes: IEA electronic annotation

An autosomal dominant intellectual developmental disorder that has material basis in an autosomal dominant mutation of the CERT1 gene on chromosome 5q13.3.

Associated genes (1):
- Cert1 (ceramide transporter 1): implicated via orthology, IEA based on CERT1 (Hsa), cert (Dme)

Identifier: DOID:0070064
Synonyms: autosomal dominant mental retardation 34; autosomal dominant non-syndromic intellectual disability 34; CERTRA syndrome; intellectual disability, autosomal dominant 34; MRD34; NEDHSF
Parent terms: is a autosomal dominant intellectual developmental disorder
